Transcription factor: ZNF846 (zinc finger protein 846)
Species: Homo sapiens
Database: ChEA3, GTEx co-expression library
Content: the 300 genes whose expression follows the factor's most closely across GTEx samples

Co-expressed genes (300):
ZNF677, MLLT10, ANKAR, HCFC2, GPR135, MYO9A, RNF38, C8orf88, EIF4ENIF1, BBX, PACRGL, ZNF345, CCDC121, ALMS1, AKR1E2, WASHC3, IFT81, CEP162, C22orf23, PJVK, LRRCC1, C19orf44, JHY, RNF126P1, TBX18-AS1,
IFT54, NBR1, H2AJ, NAA11, ZNF829, AKNAD1, RPL39L, DACT3-AS1, SLC6A16, SPATA6, ZFP91, TTLL5, GLIPR1L2, PKDREJ, GPR156, CCDC89, DYRK4, IHO1, CCDC158, CCDC171, ST7-OT4, CCDC116, FAM228A, SPESP1, AKAP1,
CEP112, KRABD1, ZC3H14, CATSPERT, PSORS1C1, TEX56P, DYNLT2, PFN4, NKAPL, KIAA1328, ASAP2, SPACA9, KLHL10, IQUB, SPDYA, MOV10L1, DCAF5, ST7L, C1orf56, KATNA1, FAM229B, IFT74, MCHR2-AS1, ADAM32, CCDC42,
INCA1, FAM186B, SLC9B1, AGBL5, TSACC, MROH7, PHF13, ZNF728, TSSK4, CHCT1, UBE2L5, DUSP15, SPMIP4, SEPTIN10, DNM1P46, RPL10L, HSF2BP, CATSPERE, AP4M1, DRC10, ROPN1, PIH1D2, SPATA4, PRPS1L1, SPINK2,
REC114, KLF17, TMEM225B, TTC12, TULP2, PAOX, CETN1, TPD52L3, YBX2, TOMM20L, CCDC87, PPP1R2B, SPATA16, RBAKDN, LINC01016, SMG7-AS1, MIR663AHG, YBX1, FAM170A, LINC02901, RNF113B, LINC01095, SLCO6A1, CIMAP1C, PPP3R2,
ZPBP, DSCR8, COX8C, IZUMO4, EQTN, HDGFL1, BOD1L2, CATSPERZ, ROPN1B, CPEB2-DT, MEX3D, PDHA2, CALR3, SPACA1, LYZL2, GK2, MAEL, LINC01191, DNAJC21, IL13, ADAM30, SRD5A3-AS1, CT62, CCDC91, MISFA,
PRKACG, SEL1L2, COIL, ERICH6, PABPC3, SNAPC3, CETN3, TCP10L, STARD9, UBE2E2-DT, TMCO2, LYZL1, ADAD1, PHF7, ERICH2, TTBK2, SSMEM1, EFCAB6, CCDC83, ACTRT3, FTMT, LINC00301, ODF2, FBXW5, DAB1-AS1,
RGS22, LINC01304, CCDC182, ADAM29, NT5C1B, LINC00927, DYDC1, LINC02583, PAPOLB, DNAAF8, DNAJC5G, LDHC, ABHD1, CATSPERD, MROH2B, CIMIP4, TCP11, EID3, C16orf90, SUN5, CABYR, FAM225B, SLIT2-IT1, KDM4D, ALKBH3-AS1,
SYCE3, GGN, DYNC2I1, FAM225A, RNF148, GKAP1, BTG4, SPACA7, C1orf94, SOX30, DDI1, TEX38, CASC16, DYNLRB2, LYZL4, GTSF1, MARCHF10, TFDP2, CCT6B, FBXO24, SEPTIN12, TMPRSS12, IZUMO2, DEUP1, TMEM202,
ODAD2, ZC3H11D, TEKT3, CFAP97D1, GARIN1B, SPATA31F1, TSGA13, SUN3, TBC1D21, PDCL2, SPMIP5, SORBS3, TTC29, LINC02175, RSPH6A, C16orf95, LCA5L, RGSL1, COX7B2, LINC01815, RBMXL2, GJA8, SAXO1, PRSS54, ADAM18,
MFF, TMEM210, ACR, CSMD2-AS1, UBL4B, FAM221B, PGK2, USP29, LINC00347, TBATA, SPATA19, TMEM270, FNDC11, CFAP300, CCDC27, GOT1L1, IGSF11-AS1, PHACTR2-AS1, ARL13A, C9orf43, SPATA31G1, LEF1-AS1, DDX43, BAG5, BRDT,
ACTL7A, CCER1, BPIFA3, CDIPTOSP, FANCD2OS, ACRV1, SPA17, CNBD2, ACRBP, GTSF1L, ODF4, HMGB4, CDKL3, MEX3B, LINC01210, MLF1, SPATA18, SRRM2-AS1, CCDC169, RNF151, BIRC8, SPACA4, CAPN11, NUP210L, LINC01486
